Organism: Homo sapiens
Source: Gene Ontology annotations
Aspect: molecular function
Evidence codes: IBA biological aspect of ancestor; IDA direct assay; IEA electronic annotation

Genes annotated directly (1):
- UBE2I: enables, IDA (part of protein sumoylation; part of import into nucleus; occurs in perinuclear region of cytoplasm; has input SHMT1; directly positively regulates glycine hydroxymethyltransferase activity) PMID:17446168; IDA (has input PPARA) PMID:19955185; IDA (has input HMGCS1) PMID:25187565; IBA; 1 more

GO term: SUMO conjugating enzyme activity
Isoenergetic transfer of SUMO from one protein to another via the reaction X-SUMO + Y = Y-SUMO + X, where both the X-SUMO and Y-SUMO linkages are thioester bonds between the C-terminal amino acid of SUMO and a sulfhydryl side group of a cysteine residue.
Identifier: GO:0061656
Parent terms: is a SUMO transferase activity; is a ubiquitin-like protein conjugating enzyme activity
